Relations of Homo sapiens UBASH3B in MSigDB transcription factor motif sets, through Pathway Commons

UBASH3B has its expression controlled by EGR1; EGR2; EGR3; EGR4; HOXA4; PAX2; TCF3.